# TG(20:2n6/14:0/22:5(4Z,7Z,10Z,13Z,16Z))

Organism: Homo sapiens
Source: Harmonizome dataset HMDB Metabolites of Enzymes
Set type: metabolite
Association: protein-metabolite associations by manual literature curation
Measurement: association by literature curation

Genes (34):
- MOGAT1 (monoacylglycerol O-acyltransferase 1)
- CPT1A (carnitine palmitoyltransferase 1A)
- LPL (lipoprotein lipase)
- PLB1 (phospholipase B1)
- LIPG (lipase G, endothelial type)
- LIPF (lipase F, gastric type)
- MGLL (monoglyceride lipase)
- PNLIP (pancreatic lipase)
- PNLIPRP1 (pancreatic lipase related protein 1)
- CEL (carboxyl ester lipase)
- CPT1B (carnitine palmitoyltransferase 1B)
- DGAT1 (diacylglycerol O-acyltransferase 1)
- DGAT2 (diacylglycerol O-acyltransferase 2)
- SLC27A1 (solute carrier family 27 member 1)
- APOA4 (apolipoprotein A4)
- CD36 (CD36 molecule (CD36 blood group))
- PNPLA3 (patatin like domain 3, 1-acylglycerol-3-phosphate O-acyltransferase)
- APOC3 (apolipoprotein C3)
- LIPA (lipase A, lysosomal acid type)
- APOA5 (apolipoprotein A5)
- CETP (cholesteryl ester transfer protein)
- PNPLA4 (patatin like domain 4, phospholipase and triacylglycerol lipase)
- CPT2 (carnitine palmitoyltransferase 2)
- PNLIPRP2 (pancreatic lipase related protein 2 (gene/pseudogene))
- LIPE (lipase E, hormone sensitive type)
- LIPC (lipase C, hepatic type)
- MTTP (microsomal triglyceride transfer protein)
- CES1 (carboxylesterase 1)
- P4HB (prolyl 4-hydroxylase subunit beta)
- MOGAT3 (monoacylglycerol O-acyltransferase 3)
- MOGAT2 (monoacylglycerol O-acyltransferase 2)
- APOB (apolipoprotein B)
- APOE (apolipoprotein E)
- APOA1 (apolipoprotein A1)

Link: http://www.hmdb.ca/metabolites/HMDB53269
